neurodegeneration with ataxia, dystonia, and gaze palsy, childhood-onset
Caenorhabditis elegans, Alliance of Genome Resources disease annotations

A neurodegenerative disease that is characterized by onset of gait ataxia, cognitive decline, and gaze palsy in the first or second decades and that has material basis in homozygous mutation in the SQSTM1 gene on chromosome 5q35.

Identifier: DOID:0081364
Synonyms: NADGP
Parent terms: is a neurodegenerative disease
Evidence codes: IEA electronic annotation

Associated genes (5):
- gldi-4 (ZZ-type domain-containing protein): implicated via orthology, IEA based on SQSTM1 (Hsa), ref(2)P (Dme)
- sqst-1 (ZZ-type domain-containing protein): implicated via orthology, IEA based on SQSTM1 (Hsa), ref(2)P (Dme)
- sqst-2 (ZZ-type domain-containing protein): implicated via orthology, IEA based on SQSTM1 (Hsa), ref(2)P (Dme)
- sqst-3 (ZZ-type domain-containing protein): implicated via orthology, IEA based on SQSTM1 (Hsa), ref(2)P (Dme)
- sqst-4 (ZZ-type domain-containing protein): implicated via orthology, IEA based on SQSTM1 (Hsa), ref(2)P (Dme)
